Pathway: geranylgeranyl diphosphate biosynthesis
Species: Homo sapiens
Database: Biocyc, Enrichment Map gene sets
Identifier: PWY-5120

Genes (1):
- GGPS1 (geranylgeranyl diphosphate synthase 1)
